Organism: Drosophila melanogaster
Source: FlyEnrichr library GO Biological Process GeneRIF Predicted zscore
Set type: genes predicted for the term from their co-expression with genes already linked to it

Genes (100):
Eno, ninaB, pyd3, dsb, anchor, per, DNaseII, jar, Men, ninaC, pug, fbl, Aldh, wat, D2hgdh, LpR1, speck, SLC22A, PKD, ninaE, t, daw, foxo, tsl, Lpin,
PGRP-LC, stmA, Desat1, Indy, Arr2, Cds, Gk1, Pdfr, Alas, Lip4, wit, Shmt, CG6178, AkhR, Pdxk, Gba1b, Nep4, PGRP-SD, Fmo-2, glob1, Gpdh1, tim, CLIP-190, Pfas, fon,
trp, Rh5, Iris, Gnmt, Acsl, Irk2, Pink1, Spn42Dd, Nha2, svp, modSP, inaD, betaTub97EF, Adh, mino, Dif, bgm, Oda, HDAC6, eas, mAcon1, whd, Pdh, Amph, gzl,
Rim2, CrzR, Idh, mlt, Marf, SPE, Fbxl4, ltl, bdl, smp-30, Treh, Lerp, Mfe2, nec, v, Mpc1, mxt, Culd, Idgf4, ACC, Lsd-1, List, cry, Spn42Da, Tps1

Gene list: pteridine biosynthetic process (GO:0006728)
